Organism: Saccharomyces cerevisiae S288C
Source: Gene Ontology annotations
Aspect: biological process
Evidence codes: IBA biological aspect of ancestor

Genes annotated directly: involved in, IBA (4):
PIK1 PLC1 STT4 VPS34

GO term: phosphatidylinositol-mediated signaling
The series of molecular signals in which a cell uses a phosphatidylinositol-mediated signaling to convert a signal into a response. Phosphatidylinositols include phosphatidylinositol (PtdIns) and its phosphorylated derivatives.
Identifier: GO:0048015
Synonyms: phosphatidylinositol-mediated signal transduction; phosphatidylinositol-mediated signalling; phosphoinositide-mediated signaling; phosphoinositide-mediated signalling
Parent terms: is a intracellular signal transduction
